B4GALT3 (Homo sapiens): relations recorded in MSigDB transcription factor motif sets

B4GALT3 has its expression controlled by ESR1; GATA1.